Cell type: syncytiotrophoblast, placenta
Species: Homo sapiens
Database: Human Reference Atlas ASCT+B tables
Located in: chorionic ectoderm (from chorionic plate); cell island
Organ: placenta
References: https://doi.org/10.1146/annurev.bi.50.070181.002341; https://doi.org/10.1056/NEJM197007232830408; https://doi.org/10.1007/BF01628222; https://doi.org/10.1016/j.jim.2003.03.001; https://doi.org/10.1053/plac.2000.0559

Gene markers (5):
- KRT7 (keratin 7)
- PSG4 (pregnancy specific beta-1-glycoprotein 4)
- CGB3 (chorionic gonadotropin subunit beta 3)
- EGFR (epidermal growth factor receptor)
- CSH1 (chorionic somatomammotropin hormone 1)
